pattern recognition receptor signaling pathway
Gallus gallus, Gene Ontology annotations

The series of molecular signals initiated by a ligand binding to a pattern recognition receptor (PRR), and ending with the regulation of a downstream cellular process, e.g. transcription. PRRs bind pathogen-associated molecular pattern (PAMPs), structures conserved among microbial species, or damage-associated molecular pattern (DAMPs), endogenous molecules released from damaged cells.

Identifier: GO:0002221
Synonyms: pathogen receptor signaling pathway; pathogen receptor signalling pathway; PRR signaling pathway
Parent terms: is a innate immune response-activating signaling pathway
Child terms with annotated genes: toll-like receptor signaling pathway (27); cell surface pattern recognition receptor signaling pathway (16); cytoplasmic pattern recognition receptor signaling pathway (28)
Aspect: biological process
Evidence codes: IEA electronic annotation

Genes annotated directly: involved in, IEA (5):
- NOD1 (nucleotide binding oligomerization domain containing 1)
- CGAS (cyclic GMP-AMP synthase)
- TMEM173 (transmembrane protein 173)
- C1orf106 (C1orf106 homolog)
- RNF144A (ring finger protein 144A)

Further genes annotated to more specific terms (51):
- IFIH1 (interferon induced with helicase C domain 1)
- TLR3 (toll like receptor 3)
- TRIM25 (tripartite motif containing 25)
- BIRC8 (baculoviral IAP repeat containing 8)
- RAB11FIP2 (RAB11 family interacting protein 2)
- MAPKAPK2 (MAPK activated protein kinase 2)
- IRF5 (interferon regulatory factor 5)
- CHUK (component of inhibitor of nuclear factor kappa B kinase complex)
- RNF34 (ring finger protein 34)
- RELA (RELA proto-oncogene, NF-kB subunit)
- TLR16 (toll like receptor 16)
- TLR17 (toll like receptor 17)
- TRAF6 (TNF receptor associated factor 6)
- TLR2A (toll like receptor 2A)
- PHB2 (prohibitin 2)
- A0A8V0XYT6
- OTU (deubiquitinase with linear linkage specificity)
- LRRC19 (leucine rich repeat containing 19)
- LY96 (lymphocyte antigen 96)
- TRIL (TLR4 interactor with leucine rich repeats)
- TLR2B (toll like receptor 2B)
- IPO5 (importin 5)
- CD14 (CD14 molecule)
- HSPD1 (heat shock protein family D (Hsp60) member 1)
- TIRAP (TIR domain containing adaptor protein)
- RIPK2 (receptor interacting serine/threonine kinase 2)
- TLR4 (toll like receptor 4)
- PIK3AP1 (phosphoinositide-3-kinase adaptor protein 1)
- ALPK1 (alpha kinase 1)
- DHX58 (DExH-box helicase 58)
- IRAK4 (interleukin 1 receptor associated kinase 4)
- DDX41 (DEAD-box helicase 41)
- PRKCE (protein kinase C epsilon)
- CCDC92 (coiled-coil domain containing 92)
- IRF7 (interferon regulatory factor 7)
- S100A14 (S100 calcium binding protein A14)
- TICAM1 (toll like receptor adaptor molecule 1)
- TLR21 (toll like receptor 21)
- UNC93B1 (unc-93 homolog B1, TLR signaling regulator)
- BECN1 (beclin 1)
- TNIP2 (TNFAIP3 interacting protein 2)
- TLR5 (toll like receptor 5)
- MAPKAPK3 (MAPK activated protein kinase 3)
- TNIP3 (TNFAIP3 interacting protein 3)
- YWHAE (tyrosine 3-monooxygenase/tryptophan 5-monooxygenase activation protein epsilon)
- TLR15 (toll like receptor 15)
- MYD88 (MYD88 innate immune signal transduction adaptor)
- TRAF3IP3 (TRAF3 interacting protein 3)
- IRAK2 (interleukin 1 receptor associated kinase 2)
- RPS6KA3 (ribosomal protein S6 kinase A3)
- NFKBIZ (NFKB inhibitor zeta)
